Transcription factor: PDX1 (pancreatic and duodenal homeobox 1)
Species: Homo sapiens
Database: ChEA3 tissue library, fibroblast
Content: genes co-expressed with the factor in samples of this tissue

Co-expressed genes (300):
BARHL2 POU4F1 HEY1 CDX2 E2F6P4 LBX1 AMOT RP6-24A23.6 RHOXF1P3 NKX2-5 HOXD13 ZNF768 PRDM13 CLEC4F RPS2 NKX2-4 IRS4 RADX EN2 DADB-110M10.7 XXBAC-BPG32J3.19 SPDYC HOXB9 HMX1 DUSP15
NUP62CL ZNF703 FOXC1 CD207 CYP4F32P SPINK2 SHISA8 CA2 KRTAP19-1 HAPLN2 SMIM45 ESX1 RHOXF1 GBX1 RPS4X HS6ST2 CBY2 FLT4 OLIG1 GSTM3P1 FOXN4 NHLH2 RPL39 GPR27 CKMT1B
MAGEB18 RHOXF1P1 PRSS30P BCOR CDC25A CDC7 PYGL IGLVIVOR22-1 PARP1 HELT H1-0 TSC22D3 CSNK1E RPL41P2 CA8 CRYGD FOXRED2 SLAIN1 RP11-364B14.3 RPL4 ZCCHC12 TUBBP5 H2BW1 CSPG5 RNF138
ZNF711 TRAV19 CEBPG RBM11 EXO1 DHFR TOMM20 EEF1G PAN2 PRRT4 CKMT1A SCML1 EMD CEBPA DMRT3 AP000936.1 CDT1 RAC3 KLHL14 SLC44A5 COQ8A NUP133 MAPK15 DUSP9 USP1
RPL36A RPL29 DIPK1B HDAC1 SOWAHA BEX2 EZHIP ZNF24 FAM199X PLS3 TMEM74B GPC3 AK2 BMP7 MAGEA2B MAZ RPRD1A TP73 MNX1 MAGEB2 MST1 PRR14 TAS2R2 YARS1 SYNGR4
RP13-346H10.2 CKB MYO3A AC073464.7 HMGN1 ZNF503 HES4 CRYGFP HOOK1 DPYSL5 TAF5L OLIG2 DACH1 RACK1 AL589743.1 MAPK8IP2 ZBBX KHDRBS1 CYP4F33P KRTAP19-3 ATF4 RPS6 COL2A1 ALDH5A1 EMX1
ZNF664 PHF10 MZT1 MAGEA2 LRATD2 ISYNA1 LBR RP5-862P8.2 HOXD10 ZBTB33 SMC1A JAG2 NUP210 LRFN1 RBBP7 VARS2 RASGEF1C CALCB PNMA8A CSAG3 RPL3 PYCR2 GLO1 RBBP4 AMBN
ABCC8 SERBP1 LUZP4 DDX17 ADCK2 SNX10 MAP7D2 HNRNPA1 RNF40 MIEF1 NKRF CCDC117 GDI1 MYBL2 RPSA GLA ANKRD34B NOXA1 GRK6 CNPY1 LHX6 FANCI RPA2 PROK2 MST1P2
C2orf72 PPP1R8 KCNJ4 RFC5 CRYGC HOXC13 TBC1D4 RPL7A NCBP2L RPL8 RBM26 DLX4 PAGE4 HPCAL4 RPL24 ASNS MDC1 RP11-392E22.5 HTATSF1 NUP205 RHPN1 RPS18 DERL3 RRP1B RPL18
HIRIP3 C1orf35 DENND11 DIS3 PDXP SEPHS2 EPB41 MPPED1 DARS2 ZBED10P GOLGA8T COCH ST13 BEX5 LMTK1 RPL9 SDE2 MPI DCLRE1A LUC7L2 DSC3 RPS8 TMEM106C OR13Z2P LIN9
XCL2 ALX1 GLB1L2 SESN2 STOX1 TRAV18 TARBP1 RPS17 HNRNPA3 PRCC OBI1 BP-2171C21.4 VGLL2 ZRANB2 GOLGA2P7 RPS7 CRKL MARCKSL1 RPL26 DTL ELP1 LONRF3 LIG1 CPVL AFDN
MRPL37 DDIT4 HIC2 DEAF1 RP11-83M16.4 U2SURP TMUB1 YTHDF2 NRARP EEF2 SCML2 RPL6 AGTPBP1 HOMER2P1 RP11-345F18.1 SGSM3 PHF6 CDK16 VHL RPS2P5 SPEN PYGO2 DUS1L CDK2 NCAPG2
